Relations of Homo sapiens SOSTDC1 in curated interaction databases, through Pathway Commons

SOSTDC1 interacts with AKT1 (BioGRID) [PMID 32801337]; ALCAM (BioGRID) [PMID 32801337]; ARL8A (BioGRID) [PMID 32801337]; ARPC4 (BioGRID) [PMID 32801337]; ATXN10 (BioGRID) [PMID 32801337]; BMP2 (BioGRID/HPRD) [PMID 15020244]; BMP4 (BioGRID/HPRD) [PMID 15020244, 32801337]; BMP6 (HPRD) [PMID 14623234]; BMP7 (BioGRID/HPRD) [PMID 15020244]; CDC20 (HPRD) [PMID 15280373]; CEACAM5 (BioGRID) [PMID 32801337]; COPS2 (BioGRID) [PMID 32801337]; DOCK7 (BioGRID) [PMID 32801337]; DRG1 (BioGRID) [PMID 32801337]; DSG2 (BioGRID) [PMID 32801337]; MTOR (BioGRID) [PMID 32801337]; NHERF1 (BioGRID) [PMID 32801337]; PAFAH1B1 (BioGRID) [PMID 32801337]; PIK3AP1 (BioGRID) [PMID 32801337]; PIP (BioGRID) [PMID 32801337]; PLEC (BioGRID) [PMID 32801337]; POF1B (BioGRID) [PMID 32801337]; RAC1 (BioGRID) [PMID 32801337]; SERPINB12 (BioGRID) [PMID 32801337]; SERPINB6 (BioGRID) [PMID 32801337].
SOSTDC1 interacts with TACC1 (BioGRID) [PMID 32801337]; TACC2 (BioGRID) [PMID 32801337]; TLN2 (BioGRID) [PMID 32801337].